Organism: Homo sapiens
Source: Harmonizome dataset NURSA Protein Complexes
Set type: protein complex
Association: protein-protein complex associations by identification of protein in complex recovered using IP-MS
Measurement: protein complex by immuno-precipitation followed by mass spectrometry

Genes (76):
TOP2A, DKC1, BMPER, LMNA, RPS8, PRDX1, DDX5, SLX4, TPR, MAST4, ACTL6A, SPATA16, HSPA8, FHL3, TOP1, TUBA3E, MATR3, FAM161A, HSPA6, RPS4Y1, TOP2B, RPL10A, HSPA1L, SKA1, DDX17,
PCBP1, HNRNPC, EIF2S1, MKI67, HSPA5, ACTC1, RFC2, RPL21, TARDBP, NPM1, RFC4, CDKL5, DONSON, SH3PXD2A, RPL7A, PLEKHA4, U2AF1, TLE5, TLE3, TUBB4B, TUBB, HNRNPM, FLYWCH1, IWS1, HES7,
HSP90AB1, HSP90AA1, NUMA1, KHDRBS1, HNRNPU, RBM15, NUCLEOLIN, KIF26A, RBM39, RPLP0, VIM, ZNF639, FLT3, PKP3, SMARCB1, PCBP2, NDRG1, PLRG1, RPL19, SNAP29, MYH9, HCFC1, DIDO1, ACTB, PRDX2,
HSPA1B

Gene list: BL2129 (RBM15)
